Cell type: Endothelial cell, Macrovessel
Species: Mus musculus
Database: CellMarker 2.0
Cell Ontology: CL:0000115
Papers: Single-Cell Transcriptome Analysis Reveals Embryonic Endothelial Heterogeneity at Spatiotemporal Level and Multifunctions of MicroRNA-126 in Mice. Arteriosclerosis, thrombosis, and vascular biology 2022 (PMID 35021856)
Tissue: Macrovessel
Condition: normal

Marker genes (1):
- Vwf (Von Willebrand factor): experiment (PMID 35021856)
